# infantile hypertrophic cardiomyopathy

Organism: Drosophila melanogaster
Source: Alliance of Genome Resources disease annotations
Evidence codes: IEA electronic annotation

A hypertrophic cardiomyopathy characterized by isolated hypertrophic cardiomyopathy and congestive heart failure that has material basis in mutation in the overlapping mitochondrial genes MTATP6 and MTATP8.

Associated genes (1):
- RNaseZ (Ribonuclease Z): implicated via orthology, IEA based on TRZ1 (Sce)

Identifier: DOID:0111753
Parent terms: is a hypertrophic cardiomyopathy
